Organism: Candida dubliniensis CD36
Source: Gene Ontology annotations
Aspect: molecular function
Evidence codes: IEA electronic annotation

Genes annotated directly (2):
- CCS1: enables, IEA
- SCO1 (Cu-binding protein): enables, IEA

GO term: copper chaperone activity
Directly binding to and delivering copper ions to a target protein.
Identifier: GO:0016531
Synonyms: copper carrier activity
Parent terms: is a metallochaperone activity
